# CatSper complex

Organism: Homo sapiens
Source: Harmonizome dataset GO Cellular Component Annotations 2023
Set type: cellular component
Association: gene-cellular component associations from curated gene annotations
Measurement: association by literature curation

A sperm-specific voltage-gated calcium channel that controls the intracellular calcium ion concentration and, thereby, the swimming behavior of sperm. Consists of a heteromeric tetramer surrounding a calcium ion- selective pore. May also contain additional auxiliary subunits. (Gene Ontology, GO_0036128)

Genes (14):
- CATSPER1 (cation channel sperm associated 1)
- CATSPER2 (cation channel sperm associated 2)
- CATSPER3 (cation channel sperm associated 3)
- CATSPER4 (cation channel sperm associated 4)
- CATSPERB (catsper channel auxiliary subunit beta)
- CATSPERD (catsper channel auxiliary subunit delta)
- CATSPERE (catsper channel auxiliary subunit epsilon)
- CATSPERG (catsper channel auxiliary subunit gamma)
- CATSPERH (catsper channel auxiliary subunit eta)
- CATSPERQ (catsper channel auxiliary subunit theta)
- CATSPERT (catsper channel auxiliary subunit tau)
- CATSPERZ (catsper channel auxiliary subunit zeta)
- EFCAB9 (EF-hand calcium binding domain 9)
- HSPA2 (heat shock protein family A (Hsp70) member 2)

Link: http://amigo.geneontology.org/amigo/term/GO:0036128
